Organism: Pseudomonas aeruginosa PAO1
Source: Gene Ontology annotations
Aspect: biological process
Evidence codes: IBA biological aspect of ancestor; IEA electronic annotation

Genes annotated directly (3):
- cobO (cob(I)yrinic acid a,c-diamide adenosyltransferase): involved in, IEA; IBA
- cobS: involved in, IBA; IEA
- cobU (nicotinate-nucleotide--dimethylbenzimidazole phosphoribosyltransferase): involved in, IEA; IBA

Genes annotated directly: involved in, IEA (19):
- purC (phosphoribosylaminoimidazole-succinocarboxamide synthase)
- cobQ (cobyric acid synthase)
- cobI (precorrin-2 C(20)-methyltransferase)
- PA2909 (cobalt-precorrin-6x reductase)
- PA4399 (hypothetical protein)
- PA2945
- cobH (precorrin-8X methylmutase)
- cobA (uroporphyrin-III C-methyltransferase)
- cobP (bifunctional adenosylcobinamide kinase/adenosylcobinamide-phosphate guanylyltransferase)
- cbiD (cobalt-precorrin-5B C(1)-methyltransferase)
- cysG (siroheme synthase)
- cobD
- cobN (cobaltochelatase subunit CobN)
- cobJ (precorrin-3 methylase CobJ)
- cobM (precorrin-4 C(11)-methyltransferase)
- PA2947 (hypothetical protein)
- cobC (threonine-phosphate decarboxylase)
- cobL (precorrin-6y-dependent methyltransferase CobL)
- cobB (hydrogenobyrinate a,c-diamide synthase)

GO term: cobalamin biosynthetic process
The chemical reactions and pathways resulting in the formation of cobalamin (vitamin B12), a water-soluble vitamin characterized by possession of a corrin nucleus containing a cobalt atom.
Identifier: GO:0009236
Synonyms: cobalamin anabolism; cobalamin biosynthesis; cobalamin formation; cobalamin synthesis; vitamin B12 biosynthesis; vitamin B12 biosynthetic process
Parent terms: is a cobalamin metabolic process; is a tetrapyrrole biosynthetic process; is a water-soluble vitamin biosynthetic process
